Set: GOBP_NEGATIVE_REGULATION_OF_PROTEIN_PHOSPHORYLATION
Species: Homo sapiens
Database: MSigDB 2026.2.Hs, GO biological process
Description: negative regulation of protein phosphorylation
Exact source: GO:0001933

Members (105):
ACP4, ADARB1, ADIPOQ, AGT, AIDA, AKT1S1, APC, ATG14, C9orf72, CACTIN, CADM4, CD300A, CDK5RAP1, CDK5RAP3, CDKN1A, CDKN2A, CEACAM1, CEP43, CEP85, CHMP6, CHP1, CIB1, CNKSR3, CORO1C, DBNDD2,
DEFB114, DEPTOR, DMTN, DNAJA1, DNAJC3, DUSP7, ERRFI1, FBLN1, FKBP8, GADD45A, GPRC5A, GSKIP, HIPK3, IBTK, IFT54, IGFBP3, IL2RG, IL7, IL7R, INCA1, INSM1, ITGB1BP1, KLHL31, LATS1, LATS2,
LYN, MAPK8IP1, MYCNOS, NIBAN1, NLRP2B, NOLC1, NPPA, PAQR3, PARD3, PARP14, PDCD4, PIBF1, PKIA, PPIA, PPM1E, PPP1R15B, PRKDC, PRR5L, PTEN, PTK6, PTPN1, PTPN13, PTPN2, PTPN22, PTPRC,
PTPRJ, PYCARD, RASSF2, RB1, RGS14, RTRAF, SAMSN1, SFN, SFRP1, SFRP2, SIRT2, SLIT2, SNX6, SOCS4, SOCS5, SRCIN1, STK38, TAF7, TARBP2, TARDBP, TFAP4, THY1, TSG101, TTC36, VPS25,
YWHAG, ZBED3, ZC3H12A, ZFYVE28, ZGPAT
